# E2F-enabled Inhibition Of Pre-Replication Complex Formation R-HSA-113507

Organism: Homo sapiens
Source: Enrichr library Reactome 2022
Set type: genes taking part in a curated pathway
Resource: https://reactome.org/download-data

Genes (9):
- ORC4 (origin recognition complex subunit 4)
- ORC6 (origin recognition complex subunit 6)
- ORC3 (origin recognition complex subunit 3)
- SLC25A2 (solute carrier family 25 member 2)
- CDK1 (cyclin dependent kinase 1)
- ORC5 (origin recognition complex subunit 5)
- CCNB1 (cyclin B1)
- SLC25A15 (solute carrier family 25 member 15)
- MCM8 (minichromosome maintenance 8 homologous recombination repair factor)
